Phenotype: Smp focus absent from cell
Species: Schizosaccharomyces pombe
Database: PomBase single-locus phenotype annotations
Description: A cell phenotype in which the cell does not contain a detectable Smp focus.
Identifier: FYPO:0007357
Synonyms: absence of Smp focus; absent Smp focus; Smp dot complex absent from cell; Smp focus absent from cell during meiotic cell cycle
Parent terms: is a abnormal subcellular component; is a altered level of macromolecular complex

Genes whose perturbation gives this phenotype (3):
- ski3 (Ski complex TPR repeat subunit Ski3): ski3delta (deletion, microscopy) PMID:31811152
- mei2 (RNA-binding protein Mei2): mei2delta (deletion, microscopy) PMID:31811152
- omt3 (ncRNA): omt3delta (deletion, microscopy) PMID:31811152
